# muscle cell of ventral longitudinal muscle 3

Organism: Drosophila melanogaster
Source: FlyBase phenotype annotations (phenotypic class, or the anatomical structure affected)

Any muscle cell (FBbt:00005074) that is part of some ventral longitudinal muscle 3 (FBbt:00059138).

Genes whose perturbation gives this phenotype (5):
- Amph (Amphiphysin): Amph<26> (larval stage) PMID:28637766
- bocks (bocksbeutel): bocks<DP01391> (larval stage) PMID:28637766
- klar (klarsicht): klar<1> (larval stage) PMID:28637766
- Nuak (Nuak family kinase): Nuak<17289> (larval stage) PMID:32320396
- tn (thin): tn<ΔA> (third instar larval stage) PMID:32223900; tn<ΔA> (second instar larval stage) PMID:32223900

Further genes annotated to more specific terms (16):
beta4GalNAcTA, DAAM, Fas3, KaiR1D, lola, myo, Pen, Poxm, robo1, Sec5, SH3PX1, sli, Smn, Sol1, Tig, unc-13

Identifier: FBbt:00110246
Synonyms: VL3 muscle cell
Parent terms: is a ventral longitudinal muscle cell; part of ventral longitudinal muscle 3
Child terms with annotated genes: muscle cell of A1-7 ventral longitudinal muscle 3 (16)
